Organism: Homo sapiens
Source: Probes & Drugs

Targets (7):
- ADORA1 (adenosine A1 receptor): antagonist
- ADORA2A (adenosine A2a receptor): antagonist
- CHRM1 (cholinergic receptor muscarinic 1): biochemical pActivity 7.95
- CYP3A4 (cytochrome P450 family 3 subfamily A member 4): biochemical pActivity 4.6
- NT5E (5'-nucleotidase ecto): inhibitor
- PDE4B (phosphodiesterase 4B): inhibitor
- PMP22 (peripheral myelin protein 22): biochemical pActivity 4.07

Compound: THEOBROMINE
